Gene list: TFAP2C
Species: Homo sapiens
Database: Harmonizome dataset ENCODE Transcription Factor Targets
Description: transcription factor AP-2 gamma (activating enhancer binding protein 2 gamma). The protein encoded by this gene is a sequence-specific DNA-binding transcription factor involved in the activation of several developmental genes. The encoded protein can act as either a homodimer or heterodimer with other family members and is induced during retinoic acid-mediated differentiation. It plays a role in the development of the eyes, face, body wall, limbs, and neural tube. [provided by RefSeq, Jul 2008] (NCBI Entrez Gene Database, 7022)
Link: http://www.ncbi.nlm.nih.gov/gene/7022
Set type: transcription factor
Association: target gene-transcription factor associations by binding of transcription factor near transcription start site of gene
Measurement: transcription factor DNA-binding by ChIP-seq

Genes (2580):
AAAS, AADAT, AAMDC, AARS2, ABCA1, ABCA11P, ABCA15P, ABCC2, ABCC3, ABCC4, ABCC5, ABCD1, ABCD3, ABHD11, ABHD14A, ABHD14A-ACY1, ABHD14B, ABHD15, ABHD18, ABHD3, ABHD5, ABITRAM, ABRAXAS1, ABT1, ABTB1,
ABTB2, ACACA, ACAD8, ACADSB, ACADVL, ACAP3, ACAT2, ACBD6, ACCS, ACO1, ACOT9, ACOX1, ACP2, ACSF3, ACSL3, ACSL5, ACTA2, ACTN1, ACTR10, ACTR1A, ACTR1B, ACTR2, ACY1, ADAM9, ADAMTS4,
ADAMTS5, ADAMTSL4, ADAMTSL5, ADAR, ADAT2, ADCK5, ADCY9, ADD1, ADGRE2, ADGRE5, ADGRG1, ADGRG3, ADM, ADPRM, ADRB2, ADSS1, AFTPH, AGAP3, AGBL5, AGO2, AGO3, AGPAT2, AGRN, AHNAK2, AHSA2P,
AIDA, AIFM2, AIMP2, AIPL1, AJM1, AJUBA, AK9, AKAP1, AKAP11, AKAP8L, AKAP9, AKIRIN2, AKR1A1, AKR1B15, AKT1S1, ALAD, ALDH16A1, ALDH1B1, ALDH3B1, ALDH7A1, ALDOA, ALG10, ALG3, ALG6, ALMS1,
AMD1, AMFR, AMOTL2, ANAPC13, ANAPC2, ANKAR, ANKH, ANKHD1, ANKHD1-EIF4EBP3, ANKMY2, ANKRA2, ANKRD1, ANKRD10, ANKRD11, ANKRD22, ANKRD24, ANKRD36, ANKRD36B, ANKRD49, ANKS1A, ANLN, ANO6, ANO8, ANP32B, ANTXR2,
ANXA11, ANXA2, ANXA3, ANXA5, ANXA6, AP1B1, AP2A1, AP2B1, AP2M1, AP3S2, AP5M1, AP5S1, APEH, APEX2, APLP2, APOM, APRT, ARAP1, ARAP3, ARFGAP1, ARHGAP10, ARHGAP19, ARHGAP19-SLIT1, ARHGAP27, ARHGAP4,
ARHGAP45, ARHGDIB, ARHGEF2, ARHGEF28, ARHGEF3, ARID3A, ARIH2, ARIH2OS, ARK2C, ARL14EP, ARL16, ARL2BP, ARL4A, ARL6IP1, ARL6IP5, ARL6IP6, ARL8B, ARMC12, ARMH3, ARPC1B, ARPC4, ARPC4-TTLL3, ARPIN, ARPIN-AP3S2, ARRDC1-AS1,
ARSB, ART1, ART4, ART5, ASB1, ASB9, ASCC3, ASF1A, ASF1B, ASNSD1, ASPH, ASS1, ASXL1, ATAD1, ATAD2B, ATF2, ATF3, ATF5, ATF7, ATG16L1, ATG3, ATG4C, ATG9B, ATIC, ATL3,
ATN1, ATOSA, ATOSB, ATP1B3, ATP2A3, ATP2B4, ATP5F1E, ATP5ME, ATP6V1B1, ATP9B, ATPSCKMT, ATRAID, ATXN10, ATXN2, AUNIP, AUP1, AURKAIP1, AVL9, AVPI1, AVPR2, AZI2, B2M, B3GALT6, B3GNT6, B4GALT1,
BAG2, BAG3, BAG4, BAG5, BAMBI, BASP1, BASP1-AS1, BAZ1B, BAZ2A, BBIP1, BBOF1, BBS4, BCAP29, BCAR1, BCAT2, BCKDHA, BCKDHB, BCL2L1, BCL3, BCL7C, BCL9L, BCRP2, BDKRB2, BHLHE40, BIRC3,
BIRC6, BLOC1S1, BLOC1S1-RDH5, BLOC1S6, BLZF1, BMAL1, BMP2K, BNC1, BNIP2, BPGM, BRCA2, BRCC3, BRD8, BRF2, BROX, BSG, BST2, BTBD1, BTBD19, BTBD3, BTBD8, BTC, BZW2, C11orf58, C11orf86,
C12orf75, C14orf93, C15orf61, C15orf62, C16orf95, C17orf100, C19orf33, C1GALT1, C1orf159, C1orf216, C1orf226, C1orf53, C1QTNF6, C20orf141, C21orf91, C2CD2, C2CD2L, C3, C3orf18, C5AR1, C6orf89, C7orf25, C8G, C8orf58, C9orf163,
C9orf72, CALHM2, CALHM3, CALM1, CALM2, CANX, CAPN15, CAPN2, CAPN5, CAPNS1, CAPRIN1, CAPZA1, CARD10, CARHSP1, CARINH, CARS2, CASC2, CASKIN2, CASP6, CASP9, CAST, CATSPERG, CAV1, CAVIN1, CAVIN3,
CBFA2T2, CBFB, CBR3, CBX4, CBY3, CC2D1B, CC2D2B, CCDC120, CCDC146, CCDC159, CCDC162P, CCDC169, CCDC169-SOHLH2, CCDC32, CCDC43, CCDC50, CCDC68, CCDC7, CCDC71, CCDC71L, CCDC88C, CCDC90B, CCDC9B, CCL28, CCN1,
CCN3, CCNG2, CCNK, CCNL1, CCNO, CCNT1, CCNYL1, CCT5, CD14, CD164, CD300LG, CD320, CD46, CD55, CD59, CD63, CD82, CDC14A, CDC20, CDC25C, CDC40, CDC42BPG, CDC42EP4, CDC7, CDC73,
CDCA7, CDCA7L, CDH13, CDH24, CDHR2, CDIP1, CDK16, CDK18, CDK2, CDK6, CDKN1C, CDKN2AIP, CDKN2B, CDR2, CDYL, CDYL2, CEBPB, CELF1, CELSR1, CEMIP2, CENPS, CENPS-CORT, CEP112, CEP120, CEP135,
CEP152, CEP164, CEP170B, CEP250, CEP290, CEP57, CEP57L1, CEP63, CERS5, CETP, CFAP43, CFD, CFDP1, CFL1P1, CGAS, CGN, CHD3, CHEK1, CHEK2, CHKA, CHPT1, CHRM1, CHRNA9, CHSY1, CIB1,
CIMIP5, CIRBP, CIRBP-AS1, CISD1, CISD2, CITED4, CKS1B, CKS2, CLCA2, CLCF1, CLCN2, CLCN4, CLDN12, CLDND2, CLIC3, CLIC4, CLIP1, CLMP, CLN3, CLNS1A, CLPSL1, CLSTN1, CLTA, CLTB, CLYBL,
CMC4, CMTM2, CNDP2, CNKSR1, CNNM3, CNOT3, CNOT6L, CNP, COA4, COA8, COASY, COBL, COL12A1, COL1A1, COL25A1, COL4A3, COL4A4, COL5A1, COL7A1, COMTD1, COPS3, COQ2, COQ4, COQ6, COQ8B,
CORO2A, CORO6, COTL1, COX5A, COX6A1, COXFA4, CPA4, CPAP, CPLANE2, CPNE2, CPNE8, CREB3, CRIP1, CRIP2, CRYM, CRYZL1, CS, CSF1R, CSMD3, CSNK1E, CSPP1, CSRNP1, CSRP1, CSRP3, CST9,
CSTB, CSTF2, CSTF3, CTDSP1, CTDSP2, CTDSPL2, CTF1, CTH, CTNNA1, CTNNAL1, CTSD, CUL4A, CUX1, CXADR, CXCL8, CXorf38, CXXC5, CYB561D1, CYBRD1, CYP1B1, CYP20A1, CYP4F3, CYP4V2, CYP51A1, CYSRT1,
DAB2, DACT3, DAG1, DALRD3, DAPK3, DAZAP1, DCAF11, DCAF17, DCAF6, DCAKD, DCBLD1, DCK, DCPH1, DCTD, DDB1, DDB2, DDHD2, DDIT4, DDX17, DDX20, DDX39B, DDX54, DDX55, DDX59, DENND3,
DENR, DEPDC1B, DEPDC5, DEPP1, DESI2, DGAT1, DGCR8, DGKD, DGKH, DGLUCY, DHCR7, DHFR, DHTKD1, DHX30, DHX35, DHX8, DHX9, DIABLO, DIAPH2, DIAPH3, DIDO1, DIMT1, DIP2A, DIS3L, DISP1,
DKFZP434A062, DKFZP434J0226, DLG2, DLG4, DLST, DLX3, DLX4, DMPK, DNAJA2, DNAJB1, DNAJB2, DNAJB5, DNAJC18, DNAJC21, DNAL1, DNASE1L1, DNASE1L3, DNM1L, DNMT1, DOCK5, DOK1, DOK2, DOK7, DPP3, DPY19L3,
DRAM1, DRC8, DSG2, DSN1, DSP, DSTN, DUSP14, DUSP2, DUSP4, DUT, DVL1, DVL3, DYNC2I1, DYNLL1, DYNLRB2, DYNLT2B, DYNLT3, DYNLT4, DYSF, E2F2, ECE1, ECE2, ECI1, ECSIT, EEA1,
EED, EEF1AKMT1, EEIG1, EEIG2, EFCAB11, EFCAB14, EFNA1, EHBP1L1, EHD1, EHMT1, EID1, EID2, EID2B, EIF4A2, EIF4A3, ELANE, ELF3, ELF4, ELP1, ELP2, EMC4, EMP3, ENG, ENKUR, ENO3,
ENTPD5, ENTPD8, EPB41L2, EPB41L4B, EPHA2, EPM2A, EPS8L2, ERC1, ERCC1, ERGIC1, ERI2, ERLIN1, ERLN, ERP44, ESPL1, ESPN, ESYT1, ESYT2, ETF1, ETFA, ETFB, ETFBKMT, ETHE1, EVA1C, EWSAT1,
EXD3, EXOC3, EXOC3-AS1, EXOC3L4, EXOC5, EXOG, EXOSC1, EXOSC5, EXT1, EXTL2, FAAP20, FABP6, FADS1, FADS3, FAHD1, FAM120A, FAM120AOS, FAM161B, FAM185A, FAM24A, FAM3C, FAM50A, FAM53B, FAM76A, FAM76B,
FANCA, FANCE, FARS2, FAS, FAU, FBXL16, FBXL19, FBXL19-AS1, FBXL5, FBXO2, FBXO31, FBXO4, FBXO44, FBXO45, FBXO46, FBXW2, FBXW5, FER, FERMT2, FGD6, FGFR4, FHIP1B, FHIP2A, FIBP, FIG4,
FIS1, FKBP2, FKBP7, FLAD1, FLII, FLJ33534, FLJ40194, FLJ42351, FMNL1, FMO4, FN3KRP, FNDC11, FNDC3A, FNDC3B, FNDC5, FNDC8, FOSL1, FOSL2, FOXD2, FOXF2, FOXH1, FOXN2, FOXO1, FOXRED2, FPGS,
FRAT2, FRG1, FRK, FRMD3, FRMD6-AS1, FRS2, FRS3, FSAF1, FSCN1, FSCN2, FST, FSTL3, FTL, FTSJ1, FUBP1, FUBP3, FUCA1, FUNDC2, FURIN, FUT4, FUT8, FZD5, FZR1, G3BP1, G6PC3,
G6PD, GAA, GAL, GALM, GALNT11, GAPDH, GAPVD1, GARRE1, GAS2L1, GAS2L3, GATA6, GATAD1, GATAD2A, GATAD2B, GCH1, GCHFR, GCLM, GCN1, GCNT2, GDPGP1, GEMIN8P4, GFER, GFM2, GFPT1, GFUS,
GGCT, GID8, GIN1, GIT1, GJB5, GJC2, GLA, GLIS3, GLRA1, GLUD1, GLYR1, GMDS, GMFB, GMPR2, GNAI1, GNG11, GNPAT, GNPNAT1, GOLGA4, GOLGA5, GOLIM4, GOLM2, GPAT3, GPATCH2, GPC1,
GPN2, GPR20, GPR37, GPR39, GPRC5A, GPRC5C, GPSM1, GPT, GPX1, GPX4, GRK6, GSDMD, GSDME, GSE1, GSK3A, GSR, GSTP1, GSTT1, GTF2IRD1, GTF2IRD2B, GTPBP2, GTPBP3, GUCA2A, GXYLT1, GYPC,
GYS1, H19, H4C12, HACD1, HAGH, HAPSTR1, HAS2, HAUS6, HBP1, HBS1L, HCFC2, HCN2, HDAC4, HDAC7, HDDC3, HEATR5A, HEATR6, HEBP2, HECTD1, HECTD2, HELZ, HEMK1, HERC4, HERC5, HES1,
HES4, HEY1, HEY2, HGS, HGSNAT, HHIPL2, HIBADH, HIBCH, HIGD2B, HILPDA, HINT1, HIPK3, HLCS, HM13, HMCES, HMCN1, HMGN4, HMGXB3, HMOX1, HMOX2, HNRNPA1L2, HNRNPA3, HNRNPC, HNRNPD, HNRNPF,
HNRNPH1, HNRNPH2, HNRNPK, HNRNPR, HNRNPUL2, HNRNPUL2-BSCL2, HOGA1, HOMEZ, HOXC11, HP1BP3, HPRT1, HPS6, HR, HSCB, HSF4, HSPA5, HSPA9, HSPD1, HSPE1, HSPE1-MOB4, HSPH1, HTRA2, HYI, IAH1, ICA1,
ICA1L, ICE1, IDH1, IDH2, IDH3G, IDI1, IER3, IER5, IFI30, IFI6, IFNGR1, IFRD1, IFT122, IFT140, IFT20, IFT38, IFT54, IFT88, IGFL4, IGSF8, IKBKG, IKZF5, IL15RA, IL20, IL24,
IL27RA, IL40, IL4I1, IL4R, IL6, IL6R, IMPDH1, INF2, ING1, ING2, INHA, INKA2, INO80, INPP5F, INTS2, INTS6, INVS, IPMK, IQCE, IQCN, IRAG1-AS1, IRF1, IRF2BP2, IRF2BPL, IRGQ,
IRX3, ISCA1, ISG15, ISL2, IST1, ITGA5, ITGA6, ITGB1, ITGB2, ITGB4, ITGB8, ITGBL1, ITPK1, ITPKA, ITPKC, ITPR1, ITPR2, ITPR3, ITSN1, JADE2, JAG1, JAK2, JARID2, JAZF1, JAZF1-AS1,
JKAMP, JMJD4, JMJD8, JOSD1, JPH2, JPX, JUNB, JUP, KANK1, KAT2B, KATNBL1, KBTBD2, KCNK15, KCNMB4, KCNN4, KCTD11, KCTD15, KCTD3, KCTD7, KDM8, KEAP1, KHDC1, KHSRP, KIAA0319, KIF20A,
KIF21A, KIF22, KIF24, KIF26A, KIF2A, KIFC3, KITLG, KLC2, KLF10, KLF11, KLF12, KLF13, KLF16, KLF3, KLF6, KLHL11, KLHL12, KLHL15, KLHL24, KLHL26, KLHL27, KLHL40, KLLN, KMT2A, KMT5C,
KPNA1, KRR1, KRT15, KRT16, KRT17, KRT18, KRT7, KRT8, KSR1, KTN1, KTN1-AS1, KYAT3, L3HYPDH, LAMA5, LAMB1, LAMB2, LAMB3, LAPTM4A, LARP1B, LARP7, LARS2, LASP1, LATS1, LATS2, LCN12,
LCNL1, LCOR, LDAH, LDB3, LDHA, LDHAL6A, LDLRAD1, LENG8, LETMD1, LGALS3, LHX2, LHX4, LIFR, LIMK2, LIMS1, LINC00111, LINC00112, LINC00163, LINC00235, LINC00313, LINC00467, LINC00472, LINC00473, LINC00474, LINC00479,
LINC00482, LINC00520, LINC00612, LINC01465, LINC01555, LINC01588, LINC01600, LINC02817, LINC02870, LINC02875, LINC02902, LINC03040, LINC03122, LITAF, LMNB1, LNPEP, LNX2, LOC100129361, LOC100129518, LOC100130417, LOC100130880, LOC100132111, LOC100134368, LOC100272217, LOC100287036,
LOC100287944, LOC100288181, LOC100288842, LOC100288846, LOC100289230, LOC100289361, LOC100505782, LOC100506178, LOC100506207, LOC100507217, LOC100507250, LOC100507373, LOC100507501, LOC100507557, LOC257396, LOC284648, LOC284837, LOC284865, LOC285847, LOC286059, LOC286190, LOC344967, LOC374443, LOC389247, LOC400927,
LOC440028, LOC440600, LOC643441, LOC644656, LOC644961, LOC647323, LOC728613, LOC728752, LOC730668, LOC81691, LOC91450, LOXL2, LOXL4, LPIN2, LPP, LPP-AS2, LRFN4, LRIG2, LRP11, LRRC20, LRRC26, LRRC37A3, LRRC58, LRRC59, LRRC75A,
LRSAM1, LRTOMT, LSM1, LSM5, LSMEM1, LSR, LY6K, LYPD1, LYPD3, LYRM4, LZIC, MAB21L3, MACIR, MAD2L1BP, MADD, MAFA, MAFG, MAFG-AS1, MAGI1, MAL2, MALAT1, MALT1, MAML1, MAN1B1, MAN2A2,
MAN2B1, MANBA, MANEA, MAP1LC3B, MAP1S, MAP2K1, MAP3K1, MAP3K11, MAP3K12, MAP3K14, MAP3K3, MAP3K5, MAP3K6, MAP4, MAP7D1, MAPK8IP3, MAPK9, MAPKBP1, MAPRE1, MAPT, MAT2B, MATCAP1, MATCAP2, MATR3, MAX,
MAZ, MB, MBD4, MBLAC1, MBOAT7, MBTD1, MC1R, MCAM, MCCC1, MCFD2, MCM2, MCM3, MCM4, MCM6, MCM8, MCOLN1, MCRIP2, MDK, MDM2, MED10, MED11, MED16, MED31, MEGF9, MELK,
MELTF, MELTF-AS1, MEST, MET, METAP1D, METAP2, METTL21A, METTL3, METTL8, MEX3C, MFAP4, MFSD12, MFSD8, MGAT2, MGAT5B, MGC27382, MGME1, MGST2, MGST3, MIA2, MIB1, MICAL3, MICOS10, MICOS10-NBL1, MICU2,
MID1IP1, MIDN, MIEF2, MINDY2, MIR1204, MIR1224, MIR1250, MIR141, MIR17HG, MIR181A2HG, MIR181C, MIR181D, MIR1908, MIR191, MIR196B, MIR200C, MIR22, MIR2277, MIR22HG, MIR23A, MIR23AHG, MIR24-2, MIR27A, MIR3141, MIR3153,
MIR3190, MIR3191, MIR3193, MIR3199-1, MIR3199-2, MIR3621, MIR3622A, MIR3622B, MIR3649, MIR3650, MIR3654, MIR3656, MIR3926-1, MIR3926-2, MIR3935, MIR425, MIR4257, MIR4258, MIR4289, MIR4423, MIR4470, MIR4492, MIR4515, MIR4519, MIR4522,
MIR4530, MIR4642, MIR4669, MIR4674, MIR4687, MIR4724, MIR4734, MIR4767, MIR548AD, MIR550A1, MIR550B1, MIR564, MIR591, MIR639, MIR662, MIR675, MIR762, MIR92B, MIR933, MIRLET7I, MIS18BP1, MISP, MKLN1, MKNK1, MKNK2,
MLEC, MLLT10, MMAA, MMP15, MN1, MNMIP1, MOB2, MOB3C, MOCS2, MON1A, MORC2, MORC3, MORF4L1, MPC2, MPI, MPV17, MRE11, MROH6, MRPL34, MRPL36, MRPL38, MRPL44, MRPL49, MRPS2, MSANTD2,
MSH3, MSL1, MSL3, MSLN, MSN, MSRA, MSRB2, MSX1, MT2A, MTARC1, MTCP1, MTFP1, MTG2, MTHFS, MTIF3, MTMR2, MTMR4, MTMR9LP, MTNAP1, MTR, MTRES1, MTSS2, MTUS1, MUC1, MUC2,
MUCL3, MUS81, MVP, MXD3, MYC, MYCBP2, MYDGF, MYG1, MYL12A, MYLIP, MYLK-AS1, MYO10, MYO18A, MYO1G, MYO9A, MYOF, MYORG, MYOZ1, MYPN, MYSM1, N4BP2, NAA38, NAA40, NACC1, NADK2,
NAGK, NAGLU, NAP1L4, NARF, NASP, NBN, NBR1, NCCRP1, NCEH1, NCKAP5L, NCOA2, NDRG3, NDUFA10, NDUFAF3, NDUFAF4, NDUFB9, NDUFS2, NDUFS6, NDUFV3, NEAT1, NECAP1, NEDD8, NEDD8-MDP1, NEIL2, NEIL3,
NEK2, NEK8, NEMP2, NEU1, NF2, NFE2, NFE2L1, NFIA, NFKB1, NFKB2, NFU1, NFX1, NFYA, NGRN, NHLRC3, NINJ1, NIPAL1, NIPAL3, NIPBL, NIPSNAP2, NKAP, NKAPP1, NLRX1, NME6, NME7,
NMI, NMNAT1, NMRAL1, NMT1, NNMT, NNT, NOC3L, NOG, NOTCH1, NOXA1, NPAS4, NPC1, NPPB, NPTN, NQO1, NR1D2, NR1H3, NR2C2AP, NR2F6, NR4A2, NR4A3, NR6A1, NRAS, NSA2, NSL1,
NSUN6, NT5DC1, NT5DC3, NUAK1, NUBP2, NUCKS1, NUDT13, NUDT18, NUDT2, NUDT8, NUMA1, NUP107, NUP42, NUP62, NUP98, NXNL2, OARD1, OBSL1, ODC1, OLMALINC, OLR1, OMA1, OPN3, OPN4, ORAI1,
ORAI3, ORC2, ORMDL1, OSBPL1A, OSBPL2, OSER1, OSGIN1, OSGIN2, OTUB1, OTUD7B, OTULINL, OXA1L, OXSR1, P2RX1, P2RX6, P2RX6P, P2RY2, P4HA1, P4HTM, PA2G4, PAAF1, PABPC4, PABPC4L, PACS1, PACSIN3,
PADI3, PAGR1, PAICS, PAK2, PALS1, PAM16, PAN3, PAN3-AS1, PANX1, PARD3B, PARK7, PARN, PARP1, PARP12, PARP16, PARP4, PATJ, PAXBP1-AS1, PBK, PCBD2, PCCA, PCDH12, PCGF5, PCID2, PCMTD1,
PCNX3, PCSK1, PCSK9, PCYT2, PDCD10, PDCD6, PDCL, PDCL3, PDE7A, PDE7B, PDIA4, PDK1, PDK2, PDLIM2, PDS5B, PDZD7, PDZD9, PDZK1, PEDS1, PEDS1-UBE2V1, PEX10, PEX3, PFKFB3, PFKL, PFN1,
PGAP2, PGAP6, PHACTR4, PHF8, PHLDA2, PHLDA3, PHLPP1, PHTF1, PIAS4, PICALM, PIERCE1, PIGO, PIGP, PIGT, PIGY, PIH1D1, PIK3R2, PIM3, PIP4K2B, PIP5KL1, PITPNB, PITPNM1, PITRM1, PJA2, PKD2L2,
PKM, PKMYT1, PKP2, PKP3, PLA2G4D, PLAU, PLAUR, PLCD4, PLD1, PLD2, PLEC, PLEK2, PLEKHA1, PLEKHA2, PLEKHA3, PLEKHA5, PLEKHA8P1, PLEKHG2, PLEKHH3, PLEKHM1P1, PLK3, PLLP, PLOD2, PLP2, PLPP2,
PLS1, PLS3, PMEL, PMS1, PMS2, PMS2P4, PNMT, PNPLA4, PNPLA6, PNRC1, PNRC2, POC1A, POC5, POFUT3, POLA1, POLD1, POLR1C, POLR1D, POLR1E, POLR1G, POLR1H, POLR2H, POLR2L, POMT1, PPARGC1B,
PPAT, PPL, PPM1D, PPM1K, PPM1M, PPP1R12C, PPP1R13L, PPP1R14B, PPP1R15A, PPP1R15B, PPP1R35, PPP1R36, PPP1R3C, PPP1R9A, PPP2R1B, PPP2R5A, PPP2R5B, PPP4R1, PPP4R3A, PPP6R2, PRDX4, PRECSIT, PRELID1, PRELID2, PRELID3A,
PRH1-PRR4, PRICKLE3, PRICKLE4, PRIM2, PRKAB2, PRKDC, PRMT2IP, PRMT3, PRNP, PROSER1, PRPF40A, PRPSAP1, PRR11, PRR12, PRR15, PRRT1, PRRT2, PRRT3, PRSS23, PRSS36, PSD3, PSEN2, PSENEN, PSMB7, PSMD5,
PSME2, PSMG1, PSMG2, PTAFR, PTEN, PTGER4, PTGES, PTGES2, PTGES3, PTGS2, PTH1R, PTK2, PTK6, PTMA, PTP4A1, PTP4A2, PTPN1, PTPN11, PTPN12, PTPRU, PTTG1IP, PUDP, PUSL1, PVT1, PWP2,
PWWP2B, PYCR2, PYM1, PYROXD2, QDPR, QNG1, QPCTL, R3HCC1, R3HCC1L, RAB10, RAB11FIP2, RAB24, RAB31, RAB43, RAB5B, RAB9A, RABEP1, RABEPK, RAD18, RAD50, RAD51D, RAD51L3-RFFL, RAD52, RAD9A, RAI1,
RALB, RALGDS, RAN, RANBP1, RANBP2, RANBP9, RAP1B, RAPGEF6, RAPH1, RARA, RARG, RASA4CP, RASAL2, RASEF, RASSF3, RASSF8, RBBP7, RBL2, RBM15, RBM22, RBM27, RBM28, RBM34, RBM38, RBM4,
RBM45, RBM47, RBMXL1, RBPJ, RC3H2, RCBTB1, RDH11, RDX, REEP1, REEP5, REL, RESF1, REST, RETREG3, REXO1, RFC1, RFESD, RFK, RFX3, RFXAP, RGS2, RHBDF1, RHOBTB2, RHOBTB3, RHOD,
RHOF, RHOG, RHPN1, RHPN1-AS1, RHPN2, RIC8B, RIF1, RIGI, RIN1, RIPK4, RIPOR1, RITA1, RMI1, RMND1, RNASEH2B, RNASEH2C, RND3, RNF103, RNF13, RNF130, RNF138, RNF139, RNF141, RNF145, RNF168,
RNF207, RNF224, RNF25, RNF31, RNF7, RNFT1, RNPEP, RNU11, RNU6ATAC, ROCK2, ROGDI, RP1L1, RPIA, RPL10, RPL12, RPL22, RPL24, RPL36A, RPL36A-HNRNPH2, RPL36AL, RPL41, RPP25, RPP25L, RPRD2, RPRM,
RPS10, RPS10-NUDT3, RPS16, RPS25, RPS27L, RPS6KA1, RPS6KA4, RRAD, RRAGB, RRAS, RRM1, RRM2, RRM2B, RSF1, RSRC1, RSRP1, RTKN, RTN4, RUFY2, RUNX1, RUSC1-AS1, RUSC2, RUVBL2, RXFP4, S100A1,
S100A10, S100A11, S100A2, S100A6, S100A8, S100P, S100PBP, S1PR4, SACK1A, SACK1B, SAE1, SAMD13, SAMD4B, SAMD8, SAMD9, SAMHD1, SARM1, SASH1, SAT1, SCAF1, SCAF8, SCAMP1, SCAND1, SCD, SCGB1D2,
SCMH1, SCNN1A, SCO1, SDC4, SDF2L1, SDF4, SDHAF1, SEC16A, SEC24A, SECISBP2, SEH1L, SELENBP1, SEMA3B, SEMA3C, SEMA3F, SEMA4F, SEMA6B, SEPTIN10, SERGEF, SERPINB8, SERPINE1, SERPINI1, SERTAD2, SERTAD3, SESN1,
SETBP1, SETD2, SETD3, SETD9, SETDB1, SF3A3, SF3B2, SFI1, SFN, SFTPC, SFXN3, SFXN4, SFXN5, SGMS1, SGO2, SH2B3, SH2D3A, SH2D4A, SH2D6, SH3BP2, SH3GLB1, SH3GLB2, SH3RF1, SH3TC2, SHB,
SHC1, SHCBP1, SHLD2, SHMT1, SHMT2, SHOC2, SHTN1, SIK1, SIPA1L3, SIRT6, SIX2, SKA2, SKIL, SLC11A2, SLC12A2, SLC12A3, SLC16A3, SLC16A5, SLC16A6, SLC19A2, SLC1A5, SLC20A1, SLC22A15, SLC22A4, SLC25A10,
SLC25A13, SLC25A28, SLC25A35, SLC25A36, SLC25A38, SLC25A42, SLC25A45, SLC26A2, SLC29A1, SLC29A2, SLC2A6, SLC30A7, SLC33A2, SLC35A1, SLC35A5, SLC35B3, SLC35D1, SLC35E2B, SLC35F3, SLC36A4, SLC38A2, SLC38A9, SLC39A13, SLC39A14, SLC39A6,
SLC45A4, SLC4A1AP, SLC5A6, SLC61A1, SLC66A3, SLC67A1, SLC67A1-AS, SLC6A9, SLC7A2, SLC7A5P1, SLC7A7, SLC9A2, SLC9A8, SLCO4A1, SLEAR, SLFN5, SLPI, SMAD2, SMAD3, SMAD4, SMAD6, SMAD7, SMC3, SMC5, SMCO4,
SMCR8, SMG1, SMG7, SMG7-AS1, SMG9, SMIM13, SMIM14, SMIM7, SMPD1, SMPDL3A, SMU1, SNAI1, SNAP25, SNAP47, SNAPC3, SND1, SNHG12, SNHG15, SNHG4, SNHG6, SNORA11B, SNORA16A, SNORA44, SNORA61, SNORA70E,
SNORA80B, SNORA9, SNORD12B, SNORD12C, SNORD2, SNRPA1, SNRPB2, SNRPD2, SNX12, SNX14, SNX24, SNX5, SNX7, SNX8, SORBS3, SOS1, SOWAHC, SOX12, SOX15, SOX17, SP3, SPAG4, SPAG7, SPAG9, SPARC,
SPART-AS1, SPATA12, SPATA17, SPATA24, SPATA31G1, SPIDR, SPINK4, SPIRE1, SPIRE2, SPNS1, SPOP, SPRED2, SPRY2, SPRYD4, SPRYD7, SPSB2, SPSB3, SPTBN1, SPTBN2, SRC, SREBF2, SRF, SRI, SRP9, SRPK1,
SRPX2, SRRT, SRSF1, SRSF4, SRSF7, SRSF9, SS18L2, SSBP3, SSBP4, SSH3, SSNA1, SSR4, ST20, ST20-AS1, ST20-MTHFS, ST3GAL4, ST6GALNAC1, ST6GALNAC2, ST6GALNAC4, ST7, ST7-AS1, ST7-OT4, ST7L, STAG3L4, STARD4,
STC1, STC2, STIM1, STK10, STK24, STK25, STK26, STK32C, STK36, STK4, STOM, STOX1, STPG1, STRIP2, STX16, STX16-NPEPL1, STX1A, STX3, STX4, STX7, STYXL2, SUCLA2, SUFU, SUGT1, SULT2B1,
SUMO2, SUMO3, SUPT7L, SWAP70, SWSAP1, SWT1, SYDE2, SYNC, SYNE2, SYNJ1, SYT12, SYT7, SYTL4, TAB3, TADA1, TADA2A, TADA3, TAF10, TAF11, TAF15, TAFAZZIN, TAGLN2, TARBP2, TARS1, TAS1R3,
TATDN1, TATDN3, TBC1D17, TBC1D4, TBC1D5, TBCC, TBCE, TBL1X, TBL1XR1, TBL2, TBR1, TCAF1, TCAIM, TCAP, TCIRG1, TDP1, TDRD7, TEAD1, TEAD4, TEC, TECR, TEDC1, TEKTIP1, TEN1, TEN1-CDK3,
TENT2, TENT5A, TENT5B, TES, TESK1, TEX264, TEX30, TFAM, TFAP2A, TFAP4, TFRC, TGFA, TGS1, THAP1, THAP12, THEM4, THEM6, THNSL1, THOC5, THYN1, TIAL1, TICAM1, TIFA, TIGD6, TIMCC,
TIMM50, TIMP1, TIMP4, TINAGL1, TIPARP, TIPARP-AS1, TIPRL, TKFC, TLCD1, TLL1, TLN1, TLN2, TLNRD1, TLR6, TM2D1, TM2D2, TM4SF4, TMC5, TMCO4, TMED7, TMED7-TICAM2, TMEM105, TMEM106B, TMEM126B, TMEM139,
TMEM14A, TMEM150A, TMEM167A, TMEM170A, TMEM205, TMEM222, TMEM237, TMEM239, TMEM250, TMEM263, TMEM35B, TMEM37, TMEM38A, TMEM38B, TMEM42, TMEM45A, TMEM47, TMEM63A, TMEM68, TMPRSS3, TMSB4X, TMTC3, TNC, TNFAIP1, TNFRSF10B,
TNFRSF12A, TNKS2, TNPO1, TNPO2, TNS3, TOB1, TOB2, TOMM34, TOP2A, TOP3A, TOP6BL, TOR1AIP1, TOR3A, TP53I13, TP53INP2, TPD52L2, TPK1, TPM2, TPP2, TPRA1, TPT1, TRABD2A, TRAF4, TRAM1, TRAM2,
TRAPPC10, TRAPPC3L, TRAPPC4, TRIB1, TRIB3, TRIM25, TRIM37, TRIM45, TRIM47, TRIM56, TRIM8, TRIP6, TRIQK, TRMT1, TRMT11, TRMT1L, TRMT2A, TRMT6, TRUB2, TSC22D1, TSC22D2, TSEN34, TSEN54, TSFM, TSG101,
TSLIG3B, TSNAX, TSNAX-DISC1, TSPAN17, TSPAN3, TSPAN4, TTC17, TTC21B, TTC28-AS1, TTC3, TTC39C, TTC7A, TTC8, TTC9C, TTLL1, TUBB3, TUBB4B, TUBG1, TUFM, TUG1, TUSC1, TXN, TXNDC11, TXNL4A, TYSND1,
U2AF1L4, U2SURP, UAP1L1, UBA6, UBE2A, UBE2B, UBE2D3, UBE2F, UBE2F-SCLY, UBE2H, UBE2Q1, UBE2R2, UBE2T, UBL4A, UBN1, UBR2, UBTD2, UCA1, UEVLD, UGT1A6, UIMC1, ULK2, UNC13D, UNC45A, UPP1,
UQCC6, UQCR10, URGCP-MRPS24, URM1, USB1, USF3, USP13, USP25, USP3, USP30, USP33, USP38, USP43, USP53, USP9X, UST, UTP15, UTP18, UTP3, UTS2B, VAMP8, VASP, VAT1, VAV2, VCF1,
VDAC1, VDAC3, VEGFA, VEZT, VIM, VIPR1, VKORC1, VPS13C, VPS26C, VSIG10, VTN, VTRNA1-2, VWA5A, WASF1, WASHC4, WBP4, WDFY2, WDR37, WDR53, WDR54, WDR55, WDR7, WDR74, WDR81, WDR83,
WDR87, WDSUB1, WEE1, WFDC6, WFIKKN1, WNT9A, WSB1, WWC1, WWC2, WWC2-AS2, XK, XRCC2, XRCC4, YAP1, YARS1, YARS2, YBX2, YIPF3, YOD1, YTHDF1, YTHDF2, ZBED11, ZBED5, ZBTB2, ZBTB25,
ZBTB26, ZBTB34, ZBTB47, ZBTB5, ZBTB7B, ZBTB8A, ZC3H10, ZC3H12C, ZC3H15, ZC3H18, ZC3H4, ZDBF2, ZDHHC12, ZDHHC14, ZDHHC16, ZDHHC17, ZDHHC2, ZDHHC20, ZDHHC23, ZDHHC7, ZFAND5, ZFAND6, ZFAS1, ZFHX2, ZFP36L1,
ZFP64, ZFTA, ZFYVE27, ZG16, ZGRF1, ZHX1, ZIC2, ZKSCAN8, ZMAT5, ZMYM2, ZNF143, ZNF155, ZNF169, ZNF18, ZNF181, ZNF195, ZNF213, ZNF221, ZNF24, ZNF248, ZNF25, ZNF280B, ZNF280D, ZNF282, ZNF302,
ZNF318, ZNF319, ZNF326, ZNF335, ZNF337, ZNF426, ZNF436, ZNF436-AS1, ZNF438, ZNF443, ZNF449, ZNF484, ZNF487, ZNF488, ZNF497, ZNF507, ZNF526, ZNF546, ZNF554, ZNF566, ZNF573, ZNF576, ZNF585B, ZNF607, ZNF629,
ZNF638, ZNF639, ZNF641, ZNF653, ZNF675, ZNF702P, ZNF708, ZNF746, ZNF76, ZNF766, ZNF770, ZNF774, ZNF775, ZNF783, ZNF79, ZNF799, ZNF862, ZNFX1, ZNRD2, ZNRF2P1, ZSCAN2, ZSCAN25, ZSWIM4, ZSWIM6, ZSWIM8,
ZXDA, ZXDB, ZYG11A, ZYX, ZZZ3
